Organism: Homo sapiens
Source: ChEA3 tissue library, urinary
Content: genes co-expressed with the factor in samples of this tissue

Co-expressed genes (300):
PRPF39, KNTC1, CCDC14, PRP4K, RIF1, CEP83, USP45, PHIP, BTAF1, TRMT11, DPY19L3, CEP295, YTHDC2, MDN1, CEP290, ZNF207, NAA25, TUBE1, THOC1, TAS2R15P, FANCM, DMTF1, CHD1, USP32P2, TCERG1,
SRSF10, MPHOSPH9, ZDHHC17, BRIP1, UBE3D, HELLS, VWDE, NAA16, ZNF594, CPLANE1, DOP1A, RANBP2, DDX55, ZNF221, MMS22L, MTMR7, TAS2R20, ZGRF1, ADGRV1, DGKE, TAS2R19, ZNF780B, BRCA2, ANAPC5, ZSCAN12,
PTCD3, RBM41, AC005307.3, GTF3C3, MED23, TAS2R64P, SYCP2L, U2SURP, PDCD11, SRSF11, ALG13, GPR151, MYSM1, G2E3, RBM26, REV3L, SREK1, FBXL21P, GEN1, ADAMTS20, ZNF224, NHLRC2, ZNF711, TPR, METTL3,
RBM22P4, XPO4, FUBP1, XPO1, PHF3, FANCB, ZNF529, EDRF1, VPS13A, SHPRH, RANBP17, ZFP30, HACE1, MACF1, TPP2, ORC2, MON2, RBM39, PARPBP, CEP95, BCLAF1, RTTN, KRR1, SRSF1, ASPM,
FANCD2, CREBZF, ANKRD36B, POLG2, TAS2R50, TEX10, ETNK1, TAS2R14, HELZ, ASCC3, ANKRD36, MAP3K7, ZFYVE16, CPAP, TAS2R63P, WDR33, CCDC144BP, TASOR2, UTP20, RP11-673D15.9, WDR75, CEP78, CEP57L1, SENP6, PNISR,
POLQ, KIF20B, DICER1, SLF1, LAP3P1, CEP152, MGA, ZNF227, FAM135A, ZRANB3, TUT4, MTBP, SUPT20H, ADAT2, MIS18BP1, ANKRD36C, THOC2, DST, KNL1, ATAD5, CCNH, TAS2R43, TAS2R30, ZNF451, TAS2R46,
PRKDC, NUP155, WDR11, ZNF449, NUP58, ZSCAN23, VCPKMT, ANAPC1, ICE2, PRPF40A, MCOLN3, RP11-491H9.3, RICTOR, HNRNPH1, NAPB, TRDMT1, SCAND3P1, CCDC150, FBXO22, CCDC18, CENPF, ZNF155, AQR, PTAR1, RP11-315D16.2,
RP11-210N13.1, RP11-288K12.1, CEP350, TAS2R13, ALMS1, RAD18, PRKD3, SASS6, ZNF226, BPTF, PHF20L1, DUTP2, RP11-746P2.3, FZD3, ZC3H14, FNBP4, ATG2B, CCDC138, MCM8, ZNF234, OFD1, TRA2B, RP11-478B11.2, WDR36, GPR135,
MCM9, PMS1, TBC1D32, RP11-313C15.2, ZNF546, DNA2, PTBP2, GTF2H2, CCNT1, ZNF507, ZKSCAN8, RP11-22B23.1, SMC5, IBTK, PANK3, TAF2, NPAT, RAPGEF6, ANKRD26, RP11-673D15.8, UGGT1, TARBP1, MRE11, RPGRIP1L, DDX52,
ZNF195, ATM, POLA1, DNAH14, MARCHF6, RP11-1152B5.1, ZNF721, ALG10B, PIAS2, PCID2, ZNF121, PPWD1, TXNDC16, WDR27, ZBTB24, TAS2R10, SMCHD1, TBX18, RGPD6, KIAA0753, CENPE, TAS2R31, ZCCHC8, RAD51B, MTX3,
ATR, CENPC, SAMM50P1, ZNF461, DCAF16, C2CD5, NOC3L, ZMYM2, SUPT7L, MATR3, CLDN20, ATAD2, ZNF248, KIF3A, ATRX, DNM1L, AHI1, ZNF8-ERVK3-1, VEZT, THADA, MED12L, KDM5A, PCNX4, RBM15, ZNF260,
USP37, GCFC2, SLF2, FSD1L, ZNF84, NIP7P3, KHDC4, INTS6L, SACK1A, TOP3B, TNPO1, PLEKHA8, SKIC3, MAPK8, ZUP1, AKAP5, AFG2A, OGT, CCDC66, G3BP1, RNGTT, THUMPD2, SACS, PIBF1, ZNF678

Transcription factor: NR2C1 (nuclear receptor subfamily 2 group C member 1)
